Organism: Homo sapiens
Source: ChEA3 tissue library, breast
Content: genes co-expressed with the factor in samples of this tissue

Co-expressed genes (300):
RNF40, ZC3H4, WDR24, NUMA1, RNF31, ZNF687, TNRC18, INTS1, FBXL19, PACS2, AMDHD2, ZNF768, BRF1, TBC1D10B, MAP3K11, PKD1P1, CUL7, PCNX3, CNNM3, RUSF1, ZNF282, RAI1, ZNF497, GTF3C1, PFKL,
PPP1R37, ZBTB42, KATNIP, FAM234A, ARMC5, ZNF213, ABCA2, VPS51, ZNF629, ZBTB7B, RP11-958N24.1, PI4KB, IRF2BP1, CACFD1, TAOK2, PRRC2B, PAK4, PRR12, RAB11FIP3, MAU2, RXRA, TBC1D9B, CIC, ZNF316, ANAPC2,
PIEZO1, FBRS, ZFP41, SPATA2L, MGRN1, CEP170B, OBSL1, ADGRL1, POLRMT, CTBP1, CICP14, RAB40C, FIZ1, EHMT2, PIGQ, WDR81, SLC26A1, NEURL4, SH3GLB2, CABIN1, EDC4, ZNF512B, SRCAP, LTBP3, ZER1,
OGFR, REPIN1, SNAPC4, LRP3, PWWP2B, DDR1, CLCN7, SLC4A2, CAMSAP3, XRCC3, PGAP6, DGKZ, GAA, TUT1, UBN1, NCKAP5L, SCAP, WDR6, ZNF710, AKT1, PLEKHH3, NCOR2, PLXNB2, PRPF6, CDAN1,
PKD1, ZC3H3, ATG2A, FBXO46, SIX5, GRK2, RP11-1212A22.1, ZNF446, PPP1R26, FBXW4, TSC2, DNM2, RHOT2, ZNF48, CAPN15, CDC42BPG, UNKL, SGSM2, IFT140, USP19, AP5B1, TOM1L2, WBP1, SLC38A10, TELO2,
CCDC97, AGRN, FAM53B, RNF216, RHBDF1, BRAT1, FZR1, LRCH4, DRC4, ZNF205, ARHGEF10L, LMF1, CHD4, MAZ, PPP1R16A, ZNF865, TAF1C, PKD1P6, SCAF1, SETDB1, UNC45A, GAK, PTPRF, SMARCC2, ZNF142,
MXD4, TNK2, PHRF1, AGAP3, INPPL1, KMT2B, IQCE, CREBBP, FAAP100, MROH1, RBBP8NL, DGKQ, NOTCH3, MED25, ZNF609, UNK, TJP3, RABEP2, PROB1, CFAP410, SUPT5H, CENPB, CRIP2, WFS1, SCRIB,
USP20, SEZ6L2, CUL9, ZNF786, PPP1R13B, BTBD2, GRAMD4, LZTS2, TLE2, DNPEP, FBXW5, CASKIN2, ZBTB22, METTL25B, EEIG1, FKBP8, HIP1R, ATP13A1, PIP5K1C, SPRYD3, TUBGCP6, TBL3, ARHGEF17, AMBRA1, ATN1,
FCSK, ARFGAP2, MAML1, ZNF837, HCFC1, TECPR1, DIPK1B, ABHD16B, RABL6, MAFK, SLC12A7, ZNF467, SEPTIN9, MYH14, PPAN-P2RY11, GGA1, P4HTM, SSH3, ZFPM1, PEX10, NAGLU, SYMPK, RPUSD1, FLYWCH1, ULK1,
NPEPL1, PPP1R9B, NDOR1, FBXL14, KCTD13, ADRA2C, SEMA4C, STK11, FBRSL1, MAN2C1, FASTK, ARFGAP1, MED16, NECTIN2, DHX38, HTT, TAB1, CAPN10, TP53I11, ZNF324B, MACROD1, TAF6L, CRAMP1, MTA1, RTEL1-TNFRSF6B,
ABHD17A, SPPL2B, TCF25, EHMT1, DOCK6, GLIS2, PIAS4, CHMP1A, GMEB2, NINL, HSF1, RARA, PLEKHA6, PACS1, ZNF777, WDTC1, TRMT61A, NPDC1, RP11-514P8.6, TYK2, HDAC5, TRMT2A, ZC3H7B, SPTBN2, STRN4,
HSD3B7, ASB16, ZNF628, LAMA5, AL049829.1, SREBF1, HGS, ZNF324, ARVCF, ZNF574, NHSL3, GRAMD1A, KAT8, DNASE1L2, TOP3B, RMND5B, AP1B1, KLHL25, EPHB4, E4F1, FAAH, ANGEL1, UBALD1, ZFTRAF1, BRD1

Transcription factor: ZNF646 (zinc finger protein 646)
